# PMC2951022 F1

Organism: Homo sapiens
Source: Enrichr library PFOCR Pathways 2023
Set type: genes read from a pathway figure of a published paper
Resource: https://pfocr.wikipathways.org/

Genes (19):
CD14 TOLLIP IRF3 ECSIT TLR4 IRAK1 RELA TLR1 TLR5 TLR2 TLR6 MYD88 IRF7 TAB2 IRAK4 TRAF6 TBK1 TIRAP TAB1

Study: PMC2951022
